Organism: Homo sapiens
Source: Harmonizome dataset HMDB Metabolites of Enzymes
Set type: metabolite
Association: protein-metabolite associations by manual literature curation
Measurement: association by literature curation

Genes (34):
PLB1, PNLIP, LIPA, MTTP, APOB, PNPLA4, PNPLA3, APOA5, APOE, LPL, CETP, CPT1A, PNLIPRP2, CPT1B, DGAT2, DGAT1, CD36, CEL, CES1, LIPE, MOGAT2, APOC3, LIPC, LIPG, CPT2,
APOA4, PNLIPRP1, MOGAT1, APOA1, MOGAT3, P4HB, LIPF, SLC27A1, MGLL

Gene set: TG(18:3(6Z,9Z,12Z)/o-18:0/18:3(9Z,12Z,15Z))
Link: http://www.hmdb.ca/metabolites/HMDB53258
